Organism: Homo sapiens
Source: DGIdb

Targets (4):
- HRH4 (histamine receptor H4): inhibitor; GuideToPharmacology
- HRH3 (histamine receptor H3): inhibitor; GuideToPharmacology
- CYP1A2 (cytochrome P450 family 1 subfamily A member 2): DTC
- CYP3A4 (cytochrome P450 family 3 subfamily A member 4): DTC

Compound: IODOPHENPROPIT
